Relations of Homo sapiens MAST2 in curated interaction databases, through Pathway Commons

MAST2 interacts with ACE2 (IntAct/BioGRID) [PMID 34835087, 888800000366]; ACTN2 (IntAct/BioGRID) [PMID 23414517]; APP (BioGRID) [PMID 21832049]; BICD2 (BioGRID) [PMID 28718761]; BIRC3 (BioGRID) [PMID 30948266]; BRPF3 (BioGRID) [PMID 31753913]; BTRC (BioGRID) [PMID 25900982]; CDHR2 (IntAct/BioGRID/HPRD) [PMID 12117771]; CFTR (IntAct) [PMID 36012204]; CUL3 (BioGRID) [PMID 35563538]; DYNLL1 (HPRD) [PMID 14760703]; EGFR (BioGRID) [PMID 28065597]; FBXW11 (BioGRID) [PMID 25332235, 25515538]; GAN (BioGRID) [PMID 26460568]; GCN1 (IntAct/BioGRID) [PMID 17353931]; H3-7 (BioGRID) [PMID 30021884]; H3C13 (IntAct) [PMID 30021884]; H3C14 (IntAct) [PMID 30021884]; H3C15 (IntAct) [PMID 30021884]; HSP90AA1 (BioGRID) [PMID 22939624]; HSP90AB1 (IntAct) [PMID 22939624]; KIF23 (BioGRID) [PMID 31586073]; LATS1 (BioGRID) [PMID 22195963]; MXRA7 (IntAct/BioGRID) [PMID 23414517]; OTULIN (BioGRID) [PMID 36398858].
MAST2 interacts with PRNP (BioGRID) [PMID 36543142]; PTEN (BioGRID/HPRD) [PMID 15951562, 22894835]; RASSF1 (BioGRID) [PMID 22195963]; RPS27A (HPRD) [PMID 14764729]; RPS6KA1 (BioGRID) [PMID 30726710]; SFN (IntAct/BioGRID) [PMID 36931259]; SH3GL2 (IntAct/BioGRID) [PMID 21900206]; SLC34A1 (HPRD) [PMID 11099500]; SLC9A3 (IntAct/HPRD) [PMID 16159897]; SMN1 (IntAct/BioGRID) [PMID 21900206]; SMN2 (IntAct/BioGRID) [PMID 21900206]; SNRPA (BioGRID) [PMID 35271311]; SNRPB2 (BioGRID) [PMID 35271311]; SNTB2 (BioGRID/HPRD) [PMID 10404183]; SOX2 (BioGRID) [PMID 34732716]; SRPK2 (BioGRID) [PMID 26167880]; STK36 (IntAct/BioGRID/HPRD) [PMID 12421765]; SUMO2 (IntAct/BioGRID) [PMID 21988832]; TK1 (IntAct/BioGRID) [PMID 21900206]; TOP3B (BioGRID) [PMID 35748872]; TPM1 (IntAct/BioGRID) [PMID 23414517]; TPM2 (IntAct/BioGRID) [PMID 23414517]; TPM3 (IntAct/BioGRID) [PMID 23414517]; TRAF2 (BioGRID/HPRD) [PMID 15308666]; TRAF6 (BioGRID/HPRD) [PMID 15308666].
MAST2 interacts with TTN (IntAct/BioGRID) [PMID 23414517]; UBA52 (HPRD) [PMID 14764729]; UBB (HPRD) [PMID 14764729]; UBC (HPRD) [PMID 14764729]; USP7 (BioGRID) [PMID 36243803]; VIRMA (BioGRID) [PMID 29507755]; YWHAB (IntAct/BioGRID) [PMID 24255178, 28514442, 33961781, 35271311, 36931259]; YWHAE (IntAct/BioGRID) [PMID 17979178, 35271311, 36931259]; YWHAG (IntAct/BioGRID) [PMID 28514442, 33961781, 35271311, 36931259]; YWHAH (IntAct/BioGRID) [PMID 17979178, 28514442, 33961781, 35271311, 36931259]; YWHAQ (IntAct/BioGRID) [PMID 36931259]; YWHAZ (IntAct/BioGRID) [PMID 35271311, 36931259]; ZNF417 (IntAct/BioGRID) [PMID 23414517].